Glycoside hydrolase family
Homo sapiens, HGNC gene groups

Glycoside hydrolases (also called glycosidases or glycosyl hydrolases) catalyze the hydrolysis of glycosidic bonds in complex sugars. They are extremely common enzymes with roles in nature including degradation of biomass such as cellulose (cellulase), hemicellulose, and starch (amylase), in anti-bacterial defense strategies (e.g., lysozyme), in pathogenesis mechanisms (e.g., viral neuraminidases) and in normal cellular function (e.g., trimming mannosidases involved in N-linked glycoprotein biosynthesis). Together with glycosyltransferases, glycosidases form the major catalytic machinery for the synthesis and breakage of glycosidic bonds.

Identifier: HGNC group 1650
Child terms with annotated genes: Chitinases (CHI) (7); Lysozymes (LY) (11); Mannosidases (16); Glycoside hydrolase family 31 (7); Hyaluronidases (HYAL) (8); Hexosaminidases (HEX) (4); Amylases alpha (AMY) (6); Neuraminidases (NEU) (4); Heparanase family (HPSE) (2); Glycoside hydrolase family 1 (5); Alpha-L-fucosidases (FUCA) (2); Galactosidases beta (GLB) (4); Galactosidases alpha (GLA) (2)

Members (11):
- TREH (trehalase)
- ENGASE (endo-beta-N-acetylglucosaminidase)
- NAGLU (N-acetyl-alpha-glucosaminidase)
- AGL (amylo-alpha-1,6-glucosidase and 4-alpha-glucanotransferase)
- PGGHG (protein-glucosylgalactosylhydroxylysine glucosidase)
- IDUA (alpha-L-iduronidase)
- GALC (galactosylceramidase)
- GBA2 (glucosylceramidase beta 2)
- MOGS (mannosyl-oligosaccharide glucosidase)
- GBA1 (glucosylceramidase beta 1)
- GUSB (glucuronidase beta)

Further genes annotated to more specific terms (78):
AMY1A, AMY1B, AMY1C, AMY2A, AMY2B, AMYP1, CEMIP, CEMIP2, CHI3L1, CHI3L2, CHIA, CHID1, CHIT1, CTBS, EDEM1, EDEM2, EDEM3, FUCA1, FUCA2, GAA, GANAB, GANC, GBA3, GLA, GLB1,
GLB1L, GLB1L2, GLB1L3, HEXA, HEXB, HEXD, HPSE, HPSE2, HYAL1, HYAL2, HYAL3, HYAL4, HYAL6P, KL, KLB, LALBA, LCT, LCTL, LYG1, LYG2, LYZ, LYZL1, LYZL2, LYZL4, LYZL6,
MAN1A1, MAN1A2, MAN1B1, MAN1C1, MAN2A1, MAN2A2, MAN2B1, MAN2B2, MAN2C1, MANBA, MANBAL, MANEA, MANEAL, MGAM, MGAM2, MYORG, NAGA, NEU1, NEU2, NEU3, NEU4, OGA, OVGP1, SI, SPACA3,
SPACA5, SPACA5B, SPAM1
